Transcription factor: ELF3 (E74 like ETS transcription factor 3)
Species: Homo sapiens
Database: ChEA3 tissue library, osteoblast
Content: genes co-expressed with the factor in samples of this tissue

Co-expressed genes (299):
RP11-15E1.6, PRSS59P, KRT8P48, ROM1, MYLKP1, CNNM1, CYB5A, CIMAP1B, PKD1L2, AC008132.13, RP5-875O13.6, AADACL4, SOD2, BRINP2, CRABP1, SAA1, SORBS1, RIPOR3, MARCHF10, ADH1B, OTULINL, CASP1, OR7E4P, SAA2, HLA-F,
BHLHE22, AC114755.3, OSR2, CHRDL1, GRTP1, PIDD1, CLIC6, DAPK2, SOD3, CFAP126, LMTK3, ZNF519P3, ALDH1A1, REXO1L2P, SIM1, RGMA, APCDD1, CPT1C, GYPC, POM121L7P, EPHB6, BAX, RASL11B, SAA2-SAA4, MASP1,
IRAK3, CD79B, ADH1A, TRABD2A, IRS2, TTTY25P, ISL2, ABHD8, ADM, HSD11B1, TCIM, EXPH5, RGL3, RP11-78F17.3, PRIMA1, SEMA4D, OR7D4, SECTM1, SFRP1, PLEKHA6, FOXF2, PRKG2, PTK2B, S1PR3, GPRC5B,
BTN3A2, ASTN1, CYP7B1, RASL11A, CLDN7, FAXDC2, ADGRD1, ADAM33, GLUL, TLE1, APOD, SLC39A8, ACBD4, IL15RA, F10, TWIST2, TYMP, RARRES1, CEBPD, TNFSF14, STRA6, AGTRAP, RPL36P2, C1QTNF1, C3,
TCF21, RAB3D, TBX4, FAM166AP9, FAM181A, OR11G1P, RP4-552O12.1, OR2T7, SLC25A51P1, IL32, SLC10A6, LINC02572, FOXO4, XPC, DOC2A, PDZK1IP1, WHAMM, FOXF1, FBLN1, PYCARD, FBLN2, BEX3, CTD-2571E19.3, DPT, MEIS1,
DAB1, TMEM205, OR6V1, JAK3, KRT38, RP11-321E2.6, ACVRL1, CEBPB, KRT18P6, CLU, GALNT15, STOM, ENPP7, PDK4, RP11-738O11.13, RP11-589F5.4, OR13C2, HEXD, OR4D8P, SLC25A5P9, OLFM4, IFI6, PF4V1, TMT1A, GLDN,
ZBTB16, CD7, SOCS1, ADRA1B, BMP4, DKK1, TBX5, CFD, ZNF385A, SYPL2, TNFAIP2, IFITM1, SULT1C2, EDNRB, KRTAP13-3, C1R, TSSC2, CTB-23I7.3, ACSS1, TNFSF12, CYP19A1, HCG4P11, SHOX2, POM121L3P, CMTM5,
POM121L1P, MTATP6P4, OR8B8, EIF4BP2, C16orf86, RP11-111F16.2, MED29, POU2AF3, KCNIP3, HECW1, MAOA, GRIA1, IRX1P1, FAM167B, SALL1, MBL3P, FAM107A, OAF, YPEL4, HLA-H, EIF4A2P3, SHC3, TRIM69, AVIL, TRANK1,
GPATCH11P1, CDCA4P2, CRYGFP, CTC-311G1.1, CTC-518B2.8, CTD-2195M18.2, DNM1P49, EIF4A3P1, GNL2P1, HMGB1P38, HSFY1P1, IGHV3-29, OR2G6, OR3A5P, OR4C5, OR4C50P, OR51A5P, OR51N1P, OR52M1, OR52Z1, OR5BC1P, OR5D15P, OR6Q1, RP11-25D10.1, RP11-344A7.1,
RP11-345K9.3, RP11-361A21.3, RP11-87O11.1, RP4-604G5.3, S100A12, SLITRK2, VN1R10P, VN1R33P, VN1R66P, ZFRP1, FAM90A21P, WNT2, GRAPL, HSD17B1, RASL12, DRD3, NR1H3, APBA3, ANO4, NBPF3, IFIH1, METTL25B, CICP27, MAB21L1, RGCC,
GRK5, CP, CACNA1A, NYNRIN, RP3-509I19.1, SNX19P2, CXorf49, CXorf49B, IFITM3, SYNGR1, SERPING1, CHRM2, TNFRSF10C, GARIN3, ARID3A, CSF1, KCNQ3, SAMHD1, TMEM35B, CLDN23, TMEM91, PLB1, C1QTNF7, DGAT2, MBL1P,
PISD, AC016908.1, ADIPOR1P2, ANKRD26P3, CRYGEP, CTC-344H19.6, CTC-394G3.2, CTD-2026D23.1, HNRNPH3P1, MTND6P25, OR1D2, OR2AJ1, OR4F14P, OR5D13, OR7A11P, OR7E85P, OR7H1P, OR8B12, RP11-197P3.1, RP11-307N16.7, RP11-758H6.1, RP11-796L2.1, RP4-775D17.1, SDHDP1
